GO term: phosphatidylinositol 3-kinase complex, class III
Species: Caenorhabditis elegans
Database: Gene Ontology annotations
Description: A phosphatidylinositol 3-kinase complex that contains a catalytic class III phosphoinositide 3-kinase (PI3K) subunit bound to a regulatory (adaptor) subunit. Additional adaptor proteins may be present. Class III PI3Ks have a substrate specificity restricted to phosphatidylinositol (PI).
Identifier: GO:0035032
Synonyms: class III PI3K complex; phosphoinositide 3-kinase complex, class III
Parent terms: is a phosphatidylinositol 3-kinase complex
Child terms with annotated genes: phosphatidylinositol 3-kinase complex, class III, type I (3); phosphatidylinositol 3-kinase complex, class III, type II (5)
Aspect: cellular component
Evidence codes: IBA biological aspect of ancestor

Genes annotated directly (1):
- epg-8 (MRG domain-containing protein): part of, IBA

Further genes annotated to more specific terms (5):
- vps-15 (non-specific serine/threonine protein kinase)
- Y34B4A.2 (UV radiation resistance-associated gene protein-like)
- vps-34 (Phosphatidylinositol 3-kinase catalytic subunit type 3)
- T23G11.7 (HAUS6_N domain-containing protein;Vacuolar protein sorting-associated protein VTA1 homolog)
- bec-1 (Beclin homolog)
